Phenotype: male sexual development variant
Species: Caenorhabditis elegans
Database: WormBase phenotype annotations
Description: Genetically male animals exhibit deviations in the sexual program specific to males. In C. elegans, this often refers to XO animals being transformed into fertile hermaphrodites.
Identifier: WBPhenotype:0001021
Parent terms: is a sex determination variant

Genes whose perturbation gives this phenotype (7):
- polq-1 (DNA polymerase theta): (allele) WB:WBVar00249805
- stu-2: (allele) WB:WBVar00144717
- sel-10 (F-box/WD repeat-containing protein sel-10): (allele) WBPaper00001133
- her-1 (Protein her-1): (allele) WB:WBVar00144068; (allele) WB:WBVar00144110; (allele) WB:WBVar00241113
- tra-2 (Sex-determining transformer protein 2): (allele) WB:WBVar00144867
- fem-3 (Sex-determination protein fem-3): (allele) WBPaper00000922
- ceh-10 (Homeobox protein ceh-10): (allele) WB:WBVar00249805
